mir-17
Sus scrofa, miEAA, miRBase Family precursor

microRNAs (7):
ssc-mir-106a, ssc-mir-17, ssc-mir-18a, ssc-mir-18b, ssc-mir-20a, ssc-mir-20b-1, ssc-mir-20b-2
